Organism: Aspergillus nidulans FGSC A4
Source: Gene Ontology annotations
Aspect: molecular function
Evidence codes: IBA biological aspect of ancestor

Genes annotated directly (1):
- ANIA_01342 (alanine--glyoxylate transaminase): enables, IBA

GO term: L-serine:pyruvate transaminase activity
Catalysis of the reaction: L-serine + pyruvate = 3-hydroxypyruvate + L-alanine.
Identifier: GO:0004760
Synonyms: L-serine-pyruvate transaminase activity; serine-pyruvate aminotransferase activity
Parent terms: is a L-alanine:oxo-acid transaminase activity
